Organism: Rattus norvegicus
Source: Rat Genome Database disease ontology annotations
Evidence codes: ISO sequence orthology

Genes annotated directly (1):
- Nprl3 (NPR3-like, GATOR1 complex subunit): ISO from OMIM; ISO from ClinVar PMID:16199547

Disease: familial focal epilepsy with variable foci 3
A familial focal epilepsy with variable foci that has material basis in heterozygous mutation in the NPRL3 gene on chromosome 16p13.
Identifier: DOID:0081423
Synonyms: FFEVF3; NPRL3-related condition
Parent terms: is a familial focal epilepsy with variable foci
